# TRAFD1 (TRAF-type zinc finger domain containing 1)

Organism: Homo sapiens
Source: ChEA3 tissue library, prostate
Content: genes co-expressed with the factor in samples of this tissue

Co-expressed genes (300):
IST1, PSMB10, TRIM21, PSME1, ETV7, F11R, NKX1-2, PLEKHG6, GLUL, ASS1, AL133244.1, TRPV4, SERTAD3, TNK1, LHX5, GRB7, B3GNT3, THOC6, MTCO1P42, TAP1, EBI3, UBE2L6, ZNF488, VGLL1, H3C8,
RP5-961K14.1, NGB, NUBP1, KCND1, RP11-259P6.3, NPBWR1, BBC3, SLC6A2, WNT3A, HLA-H, RP11-544M22.13, CD2BP2, ILRUN, CARD11, RIPK4, KRT19P1, C2CD4C, PSMB8, LAYN, B4GALNT3, PSME2, H1-1, DEDD2, XXBAC-BPG246D15.9, HOMEZ,
ST3GAL4, APOL1, STAT5A, PRSS22, LRRC8A, MAFA, GPX4, EEIG1, ZNF263, RP11-343C2.11, HAPLN3, DOK4, PITPNM1, EXT2, KHDC1L, APOL2, LDAF1, CTDSP2, WDR25, GPX2, SGF29, JMJD7, PLD2, CYBA, ZNF416,
ENKD1, PIP4P1, IER5, RAPGEFL1, IFNGR2, TVP23C-CDRT4, DHDH, ZDHHC7, BATF, ADM, TRADD, ZNF784, JPH3, UBALD2, SERTAD1, GMPR2, NECTIN4, RP11-1166P10.1, STX4, CNN2P4, LOXL4, H2BC6, USP11, UBD, MAP3K9,
TDRD7, SECTM1, CXCL16, TMPRSS4, CLDN4, KAT5, TBC1D10A, PJA1, MYL6, OSER1, OVOL1, MYH14, H2BC10, TMEM185A, RELB, RNF31, TRPC4AP, SLC25A28, VIPAS39, PMM1, STX5, UPK2, EZR, WBP2, SPINT2,
CYFIP1, SPINT1, TOR1B, CTD-3020H12.3, CADM4, AMN, TRIM29, TINF2, ARRDC2, CDKN1A, ST14, DHX8, GNA15, RHOV, TTC9, SUN1, ELF3, APOL3, IL15RA, TMED1, LHPP, WFDC2, CLDN9, TMBIM1, NGFR,
SLC25A3, TJP3, GPKOW, CD63, USP30, SLC8B1, PIP4K2C, PLEKHF1, NMB, RP11-775L16.1, YJU2, TACSTD2, RP11-436J20.1, TINAGL1, KYAT1, ZNF219, RTN2, FBXO34, C11orf52, PISD, ARMCX6, ULBP2, CILP2, HAUS4, TRIP10,
FOXN1, LENG1, UBE3B, AAMP, SUSD6, SLC41A3, RAET1L, OAS3, CDK4, ABHD4, PIK3IP1, IFI35, ZMYND15, ZNF581, IRF3, OS9, H3C3, FA2H, HCAR2, CRABP2, IRF6, DENND5A, PGAP4, KAT8, SPATA2L,
SDCBP2, RHBDF1, BORCS7-ASMT, NOSIP, TFIP11, NFKB1, ZNF77, TBC1D22B, LIMK2, TSPAN3, P3H3, ARL4D, EDAR, PTPRH, BATF2, POLR2C, CRB3, ELF4, OTUD5, SMAD3, VAMP8, TNFAIP2, KRT23, CGB7, TRIM47,
HS3ST6, DDX47, RNF114, PSMB9, NFKBIE, RP11-159J3.1, AKR1C1, UNG, SDC4, SIRT4, JOSD1, SLC25A25, LCMT1, ABHD3, STAP2, MYO5B, ARHGAP23, IGFBP3, TFAP2C, RAB35, KIAA0513, KDM5C, NSMCE1, CALHM3, ZFYVE27,
HCG4P11, PTK7, PGLS, PLAAT4, IRF7, FXYD3, GSTP1, CDIPT, SQSTM1, OR2I1, TFPT, GMEB2, CHST8, A4GALT, H2BC27P, HIP1R, RPL18, VPS16, PTGS1, H1-3, CDKN1C, ZSWIM3, CAPN1, ACVR1B, CKAP4,
ZNF222, TMEM43, DUOXA1, PIM1, CD9, GTF3C5, FAAH2, MIR1199, IRAK2, ZNF410, CST6, PHLDA3, PPL, AJUBA, UCK1, INPP1, WNT10A, ST6GALNAC2, XAB2, TMEM265, TRIM26, PLEKHA4, NUDCD3, GDPD3, B4GALT5
